Organism: Homo sapiens
Source: Alliance of Genome Resources disease annotations
Evidence codes: IAGP association of genotype and phenotype

Associated genes (1):
- TBL1Y: implicated, IAGP

Disease: Y-linked deafness 2
A Y-linked deafness characterized by male-limited bilateral progressive sensorineural hearing loss of variable severity, with onset in the third to fifth decades of life that has material basis in mutation in the TBL1Y gene on chromosome Yp11.2.
Identifier: DOID:0111758
Synonyms: DFNY2; TBL1Y-RELATED CONDITION
Parent terms: is a Y-linked deafness
